microRNA set: Mdh2
Species: Mus musculus
Database: miEAA, miRTarBase mature

microRNAs (1):
- mmu-miR-743a-3p
